# regulation of synaptic activity

Organism: Sus scrofa
Source: Gene Ontology annotations
Aspect: biological process
Evidence codes: ISS sequence or structural similarity

Any process that modulates the frequency, rate or extent of synaptic activity, the controlled release of neurotransmitters into the synaptic cleft and their subsequent detection by a postsynaptic cell.

Genes annotated directly (1):
- MEF2C (myocyte enhancer factor 2C): involved in, ISS

Identifier: GO:0060025
Parent terms: is a modulation of chemical synaptic transmission; part of regulation of synapse structure or activity
